Organism: Homo sapiens
Source: miEAA, miRTarBase mature

microRNAs (55):
- hsa-miR-586
- hsa-miR-324-5p
- hsa-miR-6865-3p
- hsa-miR-5591-3p
- hsa-miR-664b-3p
- hsa-miR-7157-5p
- hsa-miR-4748
- hsa-miR-205-5p
- hsa-miR-583
- hsa-miR-186-5p
- hsa-miR-6793-3p
- hsa-miR-3942-3p
- hsa-miR-6838-5p
- hsa-miR-195-5p
- hsa-miR-4310
- hsa-miR-32-3p
- hsa-miR-330-3p
- hsa-miR-1276
- hsa-miR-4699-3p
- hsa-miR-5696
- hsa-miR-33b-5p
- hsa-miR-186-3p
- hsa-miR-33a-5p
- hsa-miR-107
- hsa-miR-16-5p
- hsa-miR-1250-3p
- hsa-miR-1289
- hsa-miR-15a-5p
- hsa-miR-4311
- hsa-miR-103a-3p
- hsa-miR-497-5p
- hsa-miR-2113
- hsa-miR-32-5p
- hsa-miR-579-3p
- hsa-miR-5100
- hsa-miR-30e-3p
- hsa-miR-424-5p
- hsa-miR-3620-3p
- hsa-miR-15b-5p
- hsa-miR-4729
- hsa-miR-142-3p
- hsa-miR-648
- hsa-miR-198
- hsa-miR-660-5p
- hsa-miR-153-5p
- hsa-miR-598-3p
- hsa-miR-4267
- hsa-miR-1245b-3p
- hsa-miR-3657
- hsa-miR-34b-3p
- hsa-miR-30d-3p
- hsa-miR-30a-3p
- hsa-miR-4464
- hsa-miR-4669
- hsa-miR-5087

microRNA set: YWHAH
